Organism: Canis lupus familiaris
Source: Gene Ontology annotations
Aspect: molecular function
Evidence codes: IBA biological aspect of ancestor; IEA electronic annotation

Genes annotated directly (1):
- VDR (vitamin D receptor): contributes to, IBA; IEA | enables, IEA

GO term: vitamin D response element binding
Binding to a vitamin D response element (VDRE), a short sequence with dyad symmetry found in the promoters of some of the cellular immediate-early genes, regulated by serum.
Identifier: GO:0070644
Synonyms: VDRE binding
Parent terms: is a RNA polymerase II cis-regulatory region sequence-specific DNA binding
